Disease: Wiskott-Aldrich syndrome
Species: Rattus norvegicus
Database: Rat Genome Database disease ontology annotations
Description: A syndrome that is characterized by abnormal immune system function and a reduced ability to form blood clots resulting from a decrease in the number and size of blood cell fragments involved in clotting (microthrombocytopenia).
Identifier: DOID:9169
Synonyms: Aldrich syndrome; eczema-thrombocytopenia-immunodeficiency syndrome; eczema-thrombocytopenia-immunodeficiency syndromes; IMD2; immunodeficiency 2; WAS
Parent terms: is a X-linked recessive disease; is a hemorrhagic disease; is a lymphopenia; is a Inherited Blood Coagulation Disease
Child terms with annotated genes: Wiskott-Aldrich Syndrome 2 (1)
Evidence codes: ISO sequence orthology; ISS sequence or structural similarity

Genes annotated directly (5):
- Foxp3 (forkhead box P3): ISS from MouseDO
- Was (WASP actin nucleation promoting factor): ISO from OMIM; ISO from ClinVar PMID:10073904; ISO from CTD PMID:11598004; 2 more
- Washc4 (WASH complex subunit 4): ISS from MouseDO
- Wipf1 (WAS/WASL interacting protein family, member 1): ISO from CTD
- Wrn (WRN RecQ like helicase): ISO from ClinVar PMID:10069711
